Transcription factor: KDM2B (lysine demethylase 2B)
Species: Homo sapiens
Database: ChEA3 tissue library, liver
Content: genes co-expressed with the factor in samples of this tissue

Co-expressed genes (300):
EP400, ZC3H4, CABIN1, TNRC18, HDAC4, POLE, MYO9B, EHMT1, PKD1P6, ROCK2, CREBBP, MTR, SRCAP, DOT1L, RP11-1212A22.1, RHOT1P2, CEP250, MTA1, ASXL2, SETD1A, IGFN1, TBX3, ZCCHC14, TFAP4, CAD,
BRD4, RP11-22B23.1, PLXND1, RP11-958N24.1, NKD1, SETD1B, MTSS2, PRRC2B, SNX18P13, RP13-395E19.2, RPTOR, DIDO1, RERE, PTPRS, GIGYF2, ZNF503, CSN1S2AP, MTCL2, MED12, RP11-161H23.10, CSNK1G2, PEG3, ANKRD11, UHRF1, HCFC1,
FARP2, PKD1, ASH1L, NCKAP5L, ZNRF3, KMT2D, RP11-293G6__B.8, RP11-12A20.4, BAZ2A, SPEN, POLR1A, RELN, MYH7B, TAS2R7, RP11-432M8.21, LMNB2, PCDH19, RP11-777B9.5, HUWE1, GPRC5D, ANAPC1, IFT172, FBRSL1, SMARCA4, AGO2,
PTBP1, SAFB2, TAS2R9, ZNF142, FAM193A, SRGAP2, RP11-571E6.4, RP11-356I18.1, KHSRP, SRGAP2D, SF1, RP11-188C12.2, SNRNP200, CIC, TEX101, NPHP4, FOXK1, PKD1P1, TCF20, ILF3, GML, DBF4B, KCNIP4, WDR35, PRKD3,
TAOK2, SNX18P1Y, LIPE, ZNF704, ERC1, CPSF1, CEP131, BTBD2, SOX12, CARD9, FREM1, TSC1, TATDN2P2, NUP214, SNAPC4, NCOR2, BAHCC1, PFAS, EEF2, QSOX2, SAFB, NOTCH1, AMER1, RTEL1, GTF3C1,
DHX37, UNKL, TRIO, PIEZO1, GATAD2B, U2AF2, PASK, LHX4, ZNF496, GTF3C4, WNK1, TBC1D4, SBNO2, TICRR, ZC3H7B, FBXL19, FSCN1, SFSWAP, AC009336.19, RBM12B, RBM19, SIGLEC31P, CACNA1S, DCTN1, PPP2R3B,
CTB-50L17.10, RBM14, FBXO41, SYMPK, RAVER1, MECP2, KIF13A, REXO1, KCNK3, CCDC88A, AC010970.2, IGF1R, LSM14B, RP11-424C20.2, ISL2, CHGB, ZNF362, RP11-159H10.4, TRRAP, RAI1, PPP1R26, KANSL1, PLXNA2, XRCC3, PATZ1,
PRRC2C, DNAAF5, SMARCC1, NPIPB5, GXYLT1P2, ZBTB12, HNRNPUL1, CDK13, FARP1, SRF, WHRN, CAPN15, BDP1, ARF1P2, CAMSAP1, FNBP1, KDM2A, ICE1, CIT, YLPM1, AL133475.1, CRIPTOP5, INCENP, RP11-643N23.1, GATAD2A,
ZNF282, PPM1F, ATXN2, ELK4, DNAH17, MAP4K4, CTD-2015B23.2, MAP3K10, MEX3D, ITPKB, DNMT1, DDX11, PKN1, MAML1, DHX33, GEMIN8P3, USP36, RP11-962G15.2, ZDHHC8, TET3, ZNF783, GON4L, CMIP, MTND3P5, LRP8,
BAZ1B, SPINDOC, ANKRD20A11P, CNTNAP3P2, ERF, CACTIN, TBX4, PHF2, CEP295NL, RCC2, AMBRA1, IPO9, AC104651.3, GS1-309P15.3, SKI, SEMA3F, PRRC2A, ARHGEF11, TAF4, ZNF646, CDT1, SGSM2, IFT140, RTL10, LMNB1,
PKD1P5, PRPF19, CIZ1, RP11-524L6.4, NACC1, DIP2B, DDX12P, FANCA, RPRD2, CHAF1A, PIP5K1A, TAF1, ABL1, ANKHD1-EIF4EBP3, RP11-164H5.1, ZFHX4, POGZ, UVSSA, KANK1, KIAA1549, MDC1, TNRC6A, MAU2, FOXK2, PRDM11,
HNRNPM, MKRN5P, CELF1, SF3B3, NUAK1, ARHGAP39, CTD-2060C23.1, POM121, AHDC1, LATS2, HNRNPU, SUGP2, AC011330.5, PLEKHM2, TNPO2, CRTC1, TRIM28, CTC-512J12.6, NUP188, SPECC1L, GTSE1, MLLT1, SIN3B, FBRS, ZNF740
